Organism: Candida albicans SC5314
Source: Gene Ontology annotations
Aspect: biological process
Evidence codes: IBA biological aspect of ancestor

Genes annotated directly (2):
- ILV3 (dihydroxy-acid dehydratase): involved in, IBA
- ILV6 (acetolactate synthase regulatory subunit): involved in, IBA

Further genes annotated to more specific terms (7):
BAT21 ILV1 ILV2 ILV5 LEU2 LEU4 LEU42

GO term: branched-chain amino acid biosynthetic process
The chemical reactions and pathways resulting in the formation of amino acids containing a branched carbon skeleton, comprising isoleucine, leucine and valine.
Identifier: GO:0009082
Synonyms: branched chain family amino acid anabolism; branched chain family amino acid biosynthesis; branched chain family amino acid biosynthetic process; branched chain family amino acid formation; branched chain family amino acid synthesis
Parent terms: is a branched-chain amino acid metabolic process; is a carboxylic acid biosynthetic process
Child terms with annotated genes: L-leucine biosynthetic process (5); L-valine biosynthetic process (5); L-isoleucine biosynthetic process (5)
